Organism: Homo sapiens
Source: Harmonizome
Gene-disease associations sourced from curated repositories, GWAS catalogues, animal models and the scientific literature

EXT1, GPT, IFNA2, VIPR1 (Posttransfusion Viral Hepatitis)
SOX10 (Salivary Gland Sialoblastoma)
ACKR3 (Maxillary Sinus Carcinoma)
CRH, HSD17B4, POMC, TSC1, TSC2, UPB1 (Jackknife Seizures)
CAT (Congenital Absence Of Pancreas)
IL17A (Superficial Infection)
S100A10 (Advanced Lymphoma)
CCND1 (Synchronous Bilateral Breast Carcinoma)
NGLY1 (Tarsal Sclerosis)
ARMS2, CFB, CFH, COL15A1, FBLN5 (Basal Laminar Drusen (Disorder))
DNAJB9, FN1 (Fibrillary Glomerulonephritis)
EDNRB, MSRA (Neonatal Intestinal Obstruction)
NF2 (Occasional Neurofibromas; Neurofibromas present in a smaller number than usually seen in neurofibromatosis type 1. (Human Phenotype Ontology, HP_0009595))
ZFTA, MRTFB (Chondroid Lipoma; A lipoma that is a deep-seated, firm, yellow tumors that characteristically occur on the legs of women. (Human Disease Ontology, DOID_10208))
ZIC2, ZIC5 (Distal Monosomy 13Q Syndrome)
EPO (Bone Marrow Dysplasia)
FRAS1, FREM2, GRIP1 (Malformed Lacrimal Duct)
STS (Syndromic Recessive X-Linked Ichthyosis)
MEN1 (Pancreatic Islet Cell Adenoma; The presence of an adenoma of the pancreas with origin in a pancreatic B cell. (Human Phenotype Ontology, HP_0008261))
ADORA2B, FEV, HAS3, LCN1, MMP9, TGFB1 (Combined Pulmonary Fibrosis And Emphysema)
MBL2, NCF2 (Systemic Aspergillosis)
HMGB1 (Secondary Epilepsy)
BRCA1, BRCA2, SLC10A2, SMUG1 (Pelvic Cancer)
CYP19A1 (Genital Infantilism)
ATOH1, CDX2, HES1, MUC2 (Esophageal Intestinal Metaplasia)
IGF1 (Pancreatic Enlargement)
BPTF, GJA1 (Fifth Finger Distal Phalanx Clinodactyly; Bending or curvature of the distal phalanx of little finger in the radial direction (i.e., towards the 4th finger). (Human Phenotype Ontology, HP_0005769))
BMP2 (20P12.3 Microdeletion Syndrome)
ERBB3, SMUG1, SOST (Osteoblastic Bone Metastases)
ABO, CXCL8, IL1B, RPL38, TLR4, TNF (Chronic Secretory Otitis Media)

Collection: DisGeNET Gene-Disease Associations
